Organism: Homo sapiens
Source: ChEA3 tissue library, ovary
Content: genes co-expressed with the factor in samples of this tissue

Co-expressed genes (300):
PEG3, MGARP, PRKAR2B, GREB1, CCDC69, SLC47A1, DHCR24, KLHL4, SLC46A3, HSD11B1, PWWP3B, TAB3, ALDH3A2, MAP3K5, ZFAND5, DPYSL3, KIF13B, APPL2, ZEB2, SMARCA1, INHA, RP11-1113L8.2, CUL4B, GASK1B, NR5A2,
FLRT2, GATA6, TCAF1, HSD3B2, PCNX1, ALAD, SLC6A6, FKBP5, SPHKAP, IL6ST, RTL9, ZNF189, ST3GAL4, RHOU, STAR, PRKX, ITPR1, PTGS2, MBOAT4, RPL17P46, CCKBR, SORBS2, CYP11A1, ACSL4, RP11-815D16.1,
PORCN, ECE1, ATP1A1, HSD3BP1, FHOD3, USP13, FNDC4, CMAS, LCN9, SCARB1, THBS4, CHST3, TNFSF11, TMEM229A, RGL1, GLDN, TMX4, CTB-50E14.5, ELOVL5, CDC14B, OCRL, RP5-1055C14.6, PXYLP1, UGP2, AMOTL1,
C2CD2, ARHGAP20, TMEM200A, CPM, ELK1, RAB11FIP3, JCAD, GPC6, MRO, HS2ST1, ACSS3, DCAF12L2, TMEM150C, HPCAL4, WIPF3, CYP51A1P2, FOXO1, AADAC, MFSD6, RAPGEF4, NOBOX, NT5C1A, PLP1, CSGALNACT1, AC013461.1,
TMEM37, ABCA8, ADAMTS9, HSPG2, CITED1, NPY5R, AQP2, SCD, CYP2AB1P, ACP3, NUDT16, CD99, GREB1L, PCSK6, SIMC1, MSMO1, HDC, PLA2G4A, CRISPLD2, ARHGAP18, ADORA2BP1, TECRL, BNIP3L, MYO1B, HIF1A,
MMD, NPTX2, PDE7B, SETDB2, RP11-809N8.5, GAPDHP74, ADPRH, PKP2, C3orf36, RP11-12D5.2, IRAK3, TGM4, AOC3, SEMA3A, ZNF275, RDX, PSD3, SRPX, FOS, CSDC2, FUT4, HSPB3, NPY2R, LRRC8A, VCF1,
ENTPD6, PPM1L, CYP51A1, TMEM229B, SUN2, RUNX2, BBS12, PROK1, RAB20, BMP3, TMEM164, CYP19A1, KIAA1958, NKAIN1, GSTA4, ELAPOR2, SCML2P2, KCTD8, MRAP, RNF14, MBNL3, NTS, WI2-1896O14.1, SLCO2A1, PHF10,
SFRP5, NDFIP1, HMGCR, C1QTNF1, ITPRID2, RP11-364B14.3, SERINC3, NSG1, AASS, PRKCA, FGFBP2, TCAF2P1, CITED2, PRRG1, SOCS5, STOM, PANX1, PRKCH, MCC, LRAT, TCAF1P1, WASF1, MTATP6P11, PTPRN, NREP,
LINGO2, WDR44, RP11-155G14.5, RP1-229K20.5, NEK7, MCL1, SMIM3, PTPN21, GRAMD1B, GRB14, GNS, HS3ST1, SDK1, SCTR, HSD17B1, PDE8B, LPL, NELL2, FLVCR2, ME2, MAN1A1, MTCO1P39, CST2, CHST7, HMGCS1,
NR5A1, UBR3, AC110754.3, RP11-3B12.4, ACAN, PCGF5, ANKRD22, RP11-446H18.1, FDX1, FLNB, C1orf141, MERTK, RP11-764I5.1, TOX2, UBE2FP1, PPP1R15B, TRPC3, TEF, SERINC1, RHBDD2, FOSB, ANTXR2, DOCK5, RHOBTB1, ARHGAP6,
SNRPGP14, SMC6, TBL1X, PTGES, GNA12, NPR3, WNK3, MORF4L2, LHCGR, RP11-217F16.1, RP11-498D10.8, NCOA1, MPP1, ARHGEF6, TRIM35, JADE1, RP1-206D15.5, JUN, SLC7A4, HSD3BP2, LCT, TBC1D9B, C11orf96, EGR1, RP11-96K14.1,
LACC1, CTC-459F4.8, RP11-266L9.6, OSMR, TFE3, RP11-49I11.3, ABHD5, ZCCHC14, PTPRG, FHIP1B, LDLR, PAM, KL, GPC1, KLF9, CCDC85A, PLEKHH1, SRPX2, RHOB, MDFIC, MOCOS, TOM1L2, NAXD, ARL5AP3, SERPINE2

Transcription factor: GATA4 (GATA binding protein 4)
